# Neural crest tumor

Organism: Homo sapiens
Source: DisGeNET, all sources
Class: Disease or Syndrome

Score 0.3 or more (7):
ALK, PHOX2B, LMO1, MYCN, TOP2A, HACE1, LIN28B

Score below 0.1, mostly text-mined (11):
RET, BCL2, CD44, CSF3, CSF3R, MITF, OPA1, SOX10, STAT3, RASSF1, KIF1B

UMLS: C2931189
